# positive regulation of toll-like receptor 9 signaling pathway (GO:0034165)

Organism: Homo sapiens
Source: miEAA, GO Annotations indirect mature

microRNAs (205):
hsa-let-7a-2-3p hsa-let-7b-5p hsa-let-7e-5p hsa-let-7g-3p hsa-let-7g-5p hsa-miR-1-3p hsa-miR-100-5p hsa-miR-101-3p hsa-miR-106a-3p hsa-miR-106a-5p hsa-miR-106b-5p hsa-miR-1179 hsa-miR-1183 hsa-miR-1200 hsa-miR-122-3p hsa-miR-1236-3p hsa-miR-1237-3p hsa-miR-124-3p hsa-miR-1247-3p hsa-miR-1248 hsa-miR-1272 hsa-miR-1281 hsa-miR-129-5p hsa-miR-1304-3p hsa-miR-1307-3p
hsa-miR-132-3p hsa-miR-141-5p hsa-miR-142-3p hsa-miR-146a-5p hsa-miR-148a-3p hsa-miR-148b-3p hsa-miR-150-5p hsa-miR-151a-5p hsa-miR-153-3p hsa-miR-15a-5p hsa-miR-15b-5p hsa-miR-16-5p hsa-miR-17-5p hsa-miR-181a-5p hsa-miR-181b-5p hsa-miR-181d-5p hsa-miR-183-5p hsa-miR-186-3p hsa-miR-186-5p hsa-miR-18a-3p hsa-miR-191-3p hsa-miR-1911-3p hsa-miR-1913 hsa-miR-193a-3p hsa-miR-193b-3p
hsa-miR-195-5p hsa-miR-1976 hsa-miR-200a-3p hsa-miR-205-5p hsa-miR-20a-5p hsa-miR-20b-5p hsa-miR-21-5p hsa-miR-212-5p hsa-miR-218-5p hsa-miR-219a-1-3p hsa-miR-22-3p hsa-miR-26b-5p hsa-miR-302a-3p hsa-miR-302b-3p hsa-miR-302b-5p hsa-miR-302c-3p hsa-miR-302d-3p hsa-miR-302d-5p hsa-miR-302e hsa-miR-30c-5p hsa-miR-3148 hsa-miR-3152-3p hsa-miR-3174 hsa-miR-3177-5p hsa-miR-320a-3p
hsa-miR-324-3p hsa-miR-328-3p hsa-miR-338-5p hsa-miR-33a-5p hsa-miR-34a-5p hsa-miR-3677-5p hsa-miR-3680-3p hsa-miR-372-3p hsa-miR-373-3p hsa-miR-374c-3p hsa-miR-376c-3p hsa-miR-424-5p hsa-miR-4252 hsa-miR-4275 hsa-miR-4284 hsa-miR-4324 hsa-miR-4330 hsa-miR-4424 hsa-miR-4426 hsa-miR-4433b-3p hsa-miR-4436a hsa-miR-4460 hsa-miR-4485-5p hsa-miR-4496 hsa-miR-4509
hsa-miR-450b-5p hsa-miR-452-3p hsa-miR-4524a-5p hsa-miR-4524b-5p hsa-miR-4638-5p hsa-miR-4643 hsa-miR-4645-5p hsa-miR-4647 hsa-miR-4662b hsa-miR-4668-3p hsa-miR-4668-5p hsa-miR-4673 hsa-miR-4682 hsa-miR-4691-5p hsa-miR-4699-3p hsa-miR-4707-3p hsa-miR-4722-3p hsa-miR-4727-3p hsa-miR-4731-5p hsa-miR-4733-3p hsa-miR-4742-5p hsa-miR-4744 hsa-miR-4757-5p hsa-miR-4772-3p hsa-miR-4778-3p
hsa-miR-4793-5p hsa-miR-4798-5p hsa-miR-497-5p hsa-miR-5000-3p hsa-miR-503-5p hsa-miR-507 hsa-miR-5089-5p hsa-miR-512-3p hsa-miR-5193 hsa-miR-5196-3p hsa-miR-519d-3p hsa-miR-520a-3p hsa-miR-520b-3p hsa-miR-520c-3p hsa-miR-520d-3p hsa-miR-520e-3p hsa-miR-520g-3p hsa-miR-520h hsa-miR-526b-3p hsa-miR-544b hsa-miR-548a-3p hsa-miR-548ae-3p hsa-miR-548ah-3p hsa-miR-548aj-3p hsa-miR-548am-3p
hsa-miR-548aq-3p hsa-miR-548ar-3p hsa-miR-548av-3p hsa-miR-548az-3p hsa-miR-548c-3p hsa-miR-548e-3p hsa-miR-548f-3p hsa-miR-548j-3p hsa-miR-548u hsa-miR-548x-3p hsa-miR-557 hsa-miR-5589-5p hsa-miR-571 hsa-miR-595 hsa-miR-605-5p hsa-miR-6072 hsa-miR-619-5p hsa-miR-624-3p hsa-miR-642a-3p hsa-miR-642b-3p hsa-miR-646 hsa-miR-648 hsa-miR-6506-5p hsa-miR-6515-3p hsa-miR-652-3p
hsa-miR-660-3p hsa-miR-670-3p hsa-miR-6727-3p hsa-miR-6741-3p hsa-miR-6744-3p hsa-miR-6747-3p hsa-miR-6749-3p hsa-miR-6753-5p hsa-miR-6778-3p hsa-miR-6790-3p hsa-miR-6791-3p hsa-miR-6792-3p hsa-miR-6798-5p hsa-miR-6807-5p hsa-miR-6809-5p hsa-miR-6821-3p hsa-miR-6829-3p hsa-miR-6838-5p hsa-miR-6868-3p hsa-miR-6870-3p hsa-miR-6878-3p hsa-miR-6881-3p hsa-miR-6890-3p hsa-miR-6891-3p hsa-miR-7161-5p
hsa-miR-8084 hsa-miR-877-3p hsa-miR-891b hsa-miR-92a-3p hsa-miR-93-5p
